# ZNF772 (zinc finger protein 772)

Organism: Homo sapiens
Source: ChEA3 tissue library, circulatory
Content: genes co-expressed with the factor in samples of this tissue

Co-expressed genes (300):
SLC35F5 POMK RP11-176H8.1 ZNF557 ACOX1 ZNF460 PIGN SLC39A9 ZNF717 NMNAT1 ATL3 ZNF426 SLC25A51 ZNF805 ZNF623 RP11-113D6.10 ZFX ATP7A METTL15 MGA LONP2 PRR13P1 ZNF252P ZNF329 OR2C3
HCFC2 EXOC8 AMFR STRN3 AP004289.1 TMEM184C OTUD7B LIN7C ZNF543 POLR2M SLC1A6 DPYSL2 SOCS6 ZYG11B GDAP2 RP11-797J4.1 TMX2P1 LETM1 ZNF418 INPP5B SLC4A7 INTS2 ZNF451 PEX13 TULP4
RETREG3 LMBRD2 RP11-486G15.1 AC003989.4 DOP1A COX5BP3 DUSP19 ZNF229 SAMD11P1 GOLGA3 ZNF490 UBE2CP1 SLC30A6 CTB-20D2.1 TSPAN31 PAFAH1B2 RP11-5N19.3 RAB5CP1 AFG2A CDS2 ZBTB6 EIF1AD RP11-169K17.2 ASB7 MIB1
ITPRIPL2 TTC5 RP11-17E4.1 RAP2A HACE1 UBR2 RPS3P2 PDP1 RYK TRPC1 TAS2R50 STAM2 ERCC6 ADCY9 CCNJP2 SPTBN1 EDEM3 ZNF234 NBAS BIRC6 ZNF75A RBSN TOR1AIP2 DPYD ZNF250
TNKS RP11-368J21.4 RP11-631M21.7 PRELID2 LL22NC03-88E1.18 YBX1P3 NUTF2P5 WDR7 NDUFA9P1 DUTP7 TAS2R12P FAM204CP RP11-767L7.2 FBXW7 ZNF568 HMGN1P12 PRDX2P3 PALS2 MTMR4 EFCAB12 RBM22P4 TBL1XR1 EPS15 RP11-239C9.1 ANGEL2
RP11-445J14.1 RP11-674I16.1 RP11-589F4.2 ZNF780A SMLR1 RGS17 NAPG KLHL42 FBXL4 FNIP1 PCDHGB4 AC012314.19 RGS9 TMTC3 TANGO6 PLEKHG6 PTPN4 EXOC6B B3GALNT2 RXFP4 DOCK5 USP9X KLHL11 CTB-159G17.4 SMAD4
PHB1P2 NTN3 MFN1 SDCCAG8 SUDS3 CARNMT1 THADA RP4-620E11.4 INVS RP11-1029M24.4 MRPS6P2 RP11-613M10.8 MARCKSL1P1 ANKRD13C HECTD1 TK2 AC003989.3 MTMR9 SCAMP1 DCUN1D4 EIF2S3 AC004945.1 DCUN1D3 SMU1 ABCD3
RP11-208G20.3 FBXO21 VMA21 MFAP3 PPEF2 KATNAL1 TAS2R19 ARHGAP12 RPS29P22 LRP6 PHB1P12 FOXK1 AL662852.1 AL929561.1 BX248413.1 CR388407.1 CR547123.1 CR933783.1 ELOBP4 AC005086.3 IRGQ ATP6V1A RBM15 RCVRN NIP7P3
ZNF614 ATP1B1P1 TMED2 RPE ULK4 TMEM64 ZNF124 RBBP5 PIK3C3 SNX14 KLHL9 RFKP2 ZNF264 ZNF773 AC121251.1 ZMYM1 PAQR3 TRIM2 FBXW11 ZNRF2P3 CDKAL1 TMPPE AC007557.5 GTF2A1 CYCSP29
SEC23A SGMS2 GALK2 RP11-214J9.1 ZNF780B RP11-780M14.1 NDUFB4P1 ZNF548 ALKBH5 LIN54 RLIM CAND1 LMBR1 RP11-146D12.6 RP11-327I22.3 NEK10 AP004290.1 RP11-745H7.1 PARG ZNF516 SBNO1 AC007312.3 MCM9 NADK2 CTB-152G17.5
DMXL1 SLC30A7 EXOSC6 PTPN20 RP11-506H20.2 SUMO2P14 SMG1P6 ZNF225 VENTXP6 NT5DC3 PPP1R1AP1 GPR137C ZBTB3 RP11-673D15.8 ATP6V0A2 MOCS3 RP11-603K19.1 PPP6R3 AC013269.5 ZFYVE9 ZNF765 ARK2N ATG16L1 KDM5A RP11-801G16.2
RP11-479I16.2 RP11-359B20.1 MTR NUBPL TAS1R3 SLC25A6P6 RIMBP3 ZBTB11 RELL1 RPL23AP36 AC096949.1 MYO9A FBXO30 KRT18P31 PTPDC1 KRT17P7 CSNK1G2P1 HMGN2P38 AC006994.1 NOL9 RP11-252A24.2 RP11-138A23.1 CCNT1 RP11-1070B7.3 SLX4IP
